Organism: Sus scrofa
Source: Gene Ontology annotations
Aspect: cellular component
Evidence codes: IBA biological aspect of ancestor; IEA electronic annotation

Genes annotated directly (4):
- ATPSCKMT (ATP synthase c subunit lysine N-methyltransferase): located in, IEA
- COX6B2 (cytochrome c oxidase subunit 6B2): is active in, IBA | located in, IEA
- SLC8B1 (solute carrier family 8 member B1): located in, IEA
- TMEM70 (transmembrane protein 70): located in, IEA

GO term: mitochondrial crista
Any of the inward folds of the mitochondrial inner membrane. Their number, extent, and shape differ in mitochondria from different tissues and organisms. They appear to be devices for increasing the surface area of the mitochondrial inner membrane, where the enzymes of electron transport and oxidative phosphorylation are found. Their shape can vary with the respiratory state of the mitochondria.
Identifier: GO:0030061
Synonyms: mitochondrial cristae
Parent terms: is a cellular anatomical structure; part of mitochondrial inner membrane
